Gene list: vesicle transport along actin filament
Species: Homo sapiens
Database: Harmonizome dataset GO Biological Process Annotations 2023
Description: Movement of a vesicle along an actin filament, mediated by motor proteins. (Gene Ontology, GO_0030050)
Link: http://amigo.geneontology.org/amigo/term/GO_0030050
Set type: biological process
Association: gene-biological process associations from curated gene annotations
Measurement: association by literature curation

Genes (19):
ACTN4 FNBP1L MYO15A MYO19 MYO1A MYO1B MYO1C MYO1D MYO1E MYO1F MYO1G MYO1H MYO5A MYO5B MYO5C MYO6 MYO7A MYO7B WASL
